New daily-persistent headache
Homo sapiens, Enrichr library Rare Diseases AutoRIF Gene Lists

Set type: genes associated with a disease
Resource: https://amp.pharm.mssm.edu/geneshot/

Genes (9):
ANG BID CHAT EBP GCA IDE KY STRADA TNF
